Organism: Homo sapiens
Source: KEA3, PIPs library
Content: binding partners predicted by PIPs

Interacting proteins (191):
AANAT, ACIN1, ADAP1, AFAP1, APC, ARFGEF2, ARHGEF1, ARID1A, ATP2B1, BAZ2A, BRAF, BUB3, CAMKK1, CCNB1, CCNB2, CCNYL1, CDC37, CDK2, CDK3, CETN1, CFTR, CGA, CHAT, CLUH, CSK,
DMXL2, DNAJC7, DOK1, DUSP1, DUSP10, DUSP4, DUSP6, EEF1A1, EEF2K, EIF3C, EIF5, ELAVL1, ELF1, EPM2A, ETV1, FADD, FER, FRG1, FRK, FRS3, FYN, GABRR1, GAD2, GDF15, GFAP,
GHR, GJA1, GJA5, GJB1, GNA13, GRIA1, GRIA4, GRIN1, GRIN2B, GRK2, GRM3, GSK3A, GSK3B, H1-10, H1-5, HAND1, HMGCR, HMGN1, HMGN2, HNRNPUL1, HSF1, HSP90AA1, IKBKE, IL18, ITPKA,
JUN, KCNA2, KCNJ1, KCNJ12, KIF3A, KLF1, KRT1, KRT18, LCP1, LIPE, LRRC7, LRWD1, MAFG, MAP2K1, MAP2K2, MAP3K2, MAPK1, MAPK3, MC4R, MCF2, MIP, MKNK1, MSN, MYCBP2, MYOF,
NCF4, NEK3, NHERF2, NOS1, NR3C1, NR4A2, NUP98, OPRD1, PARD6A, PARD6G, PDC, PDE4B, PDGFA, PDLIM1, PFKFB2, PHC2, PIK3CB, PLEKHA4, PPID, PPP1R14A, PPP1R1B, PPP1R9B, PPP2CA, PRKACA, PRKAR1A,
PRKAR2A, PRKCA, PRKCB, PRKCE, PRKCG, PRKCH, PRKCQ, PRKD1, PSMC2, PTAFR, PTBP1, PTPN7, PTPRN2, PTPRR, RAB1B, RACK1, RAF1, RAP1A, RAP1GAP, RHOB, RPS6KA2, RPS6KA3, RPS6KA5, RRAD, RYR1,
RYR2, SATB1, SCRIB, SEMA5A, SGK1, SGK2, SGK3, SLC2A2, SLC4A3, SMAD2, SNCA, SNRK, SPAST, SRC, SRSF5, STAG2, STAT5A, STMN1, STMN2, STON1-GTF2A1L, SYTL4, TAOK3, TCEA1, TERF2IP, TGFBR2,
TH, TIAM1, TLE3, TLN1, TPH1, TRAP1, TRPV1, WNK4, WRN, YWHAE, ZCCHC3, ZNF174, ZNF224, ZNF24, ZNF579, ZYX

Kinase: PDPK1 (3-phosphoinositide dependent protein kinase 1)
